microRNA set: Tmtc3
Species: Mus musculus
Database: miEAA, miRTarBase mature

microRNAs (2):
mmu-miR-743b-3p, mmu-miR-743a-3p
